GO term: negative regulation of endothelial cell-matrix adhesion
Species: Rattus norvegicus
Database: Gene Ontology annotations
Description: Any process that stops, prevents or reduces the frequency, rate or extent of endothelial cell-matrix adhesion.
Identifier: GO:1904905
Synonyms: down regulation of endothelial cell-matrix adhesion; down-regulation of endothelial cell-matrix adhesion; downregulation of endothelial cell-matrix adhesion
Parent terms: is a negative regulation of cell-matrix adhesion; is a regulation of endothelial cell-matrix adhesion
Regulates: negatively regulates endothelial cell-matrix adhesion
Aspect: biological process
Evidence codes: ISO sequence orthology

Genes annotated directly (3):
- Mir92a1 (microRNA 92a-1): involved in, ISO
- Mir92a2 (microRNA 92a-2): involved in, ISO
- Mmp12 (matrix metallopeptidase 12): involved in, ISO
